OMIM Gene-Disease Associations
Organism: Homo sapiens
Source: Harmonizome
Disease- or phenotype-causing gene mutations for heritable human diseases or phenotypes curated from biomedical publications

## ?hypertrichosis universalis congenita, ambras type
Genes: HTC1

## sfm syndrome, somatic mosaic
Genes: KRAS

## hyperuricemic nephropathy, familial juvenile, 3
Genes: HNFJ3

## scoliosis, idiopathic 2
Genes: IS2

## sarcoidosis, early-onset
Genes: NOD2

## {malignant hyperthermia susceptibility 6}
Genes: MHS6

## cerebrooculofacioskeletal syndrome 1
Genes: ERCC6

## spondylocostal dysostosis 4, autosomal recessive
Genes: HES7

## basal ganglia calcification, idiopathic, 4
Genes: PDGFRB

## bleeding disorder, platelet-type, 11
Genes: GP6

## cardiomyopathy, familial hypertrophic 17
Genes: JPH2

## epilepsy, partial, with pericentral spikes
Genes: EPPS

## mental retardation, autosomal dominant, 27
Genes: SOX11

## mental retardation, autosomal dominant, 28
Genes: ADNP

## cardiomyopathy, familial hypertrophic, 11
Genes: ACTC1

## short stature, auditory canal atresia, mandibular hypoplasia, skeletal abnormalities
Genes: GSC

## mental retardation, x-linked 84
Genes: MRX84

## {prostate cancer, susceptibility to, 3}
Genes: HPC3

## hypogonadotropic hypogonadism with or without anosmia
Genes: FEZF1

## brugada syndrome 8
Genes: HCN4

## arthrogryposis, distal, type 2a
Genes: MYH3

## mental retardation syndrome, x-linked, siderius type
Genes: PHF8

## diamond-blackfan anemia 6
Genes: RPL5

## adenocarcinoma, colonic, somatic
Genes: RAD54L

## leukodystrophy, hypomyelinating, 6
Genes: TUBB4A

## muscular dystrophy-dystroglycanopathy (congenital with brain and eye anomalies), type a, 2
Genes: POMT2

## obesity, hyperphagia, and developmental delay
Genes: AKR1C2

## lipodystrophy, familial partial, type 4
Genes: PLIN1

## ivic syndrome
IVIC syndrome is a very rare genetic malformation syndrome characterized by upper limb anomalies (radial ray defects, carpal bone fusion), extraocular motor disturbances, and congenital bilateral non-progressive mixed hearing loss. (Orphanet Rare Disease Ontology, Orphanet_2307)
Genes: SALL4

## neuropathy, hereditary sensory and autonomic, type ic
Genes: SPTLC2

